# Hepatocytes, Blood

Organism: Homo sapiens
Source: singleCellBase
Tissue: Blood

Markers, PMID 32447346 (3):
TAT, ARG1, HAMP

Papers: An Airway Protection Program Revealed by Sweeping Genetic Control of Vagal Afferents
